GO term: storage vacuole
Species: Mus musculus
Database: Gene Ontology annotations
Description: A vacuole that functions primarily in the storage of materials, including nutrients, pigments, waste products, and small molecules.
Identifier: GO:0000322
Parent terms: is a vacuole
Aspect: cellular component
Evidence codes: IDA direct assay

Genes annotated directly (4):
- Arhgef7 (Rho guanine nucleotide exchange factor): located in, IDA PMID:21828338
- Cdc42 (cell division cycle 42): located in, IDA PMID:21828338
- Stx4a (syntaxin 4A (placental)): located in, IDA PMID:21828338
- Vamp2 (vesicle-associated membrane protein 2): located in, IDA PMID:21828338
